# GOCC_ER_UBIQUITIN_LIGASE_COMPLEX

Organism: Mus musculus
Source: MSigDB 2026.2.Mm, GO cellular component

ER ubiquitin ligase complex

Members (7):
Herpud1, Erlec1, Syvn1, Ube2j1, Fam8a1, Sel1l, Os9

Exact source: GO:0000835
